PD095959
Homo sapiens, Probes & Drugs

Targets (5):
- HTT (huntingtin): biochemical pActivity 4.85
- KMT2A (lysine methyltransferase 2A): biochemical pActivity 5.55
- LACZ: biochemical pActivity 5.52
- MEN1 (menin 1): biochemical pActivity 5.55
- OPRK1 (opioid receptor kappa 1): biochemical pActivity 5.78
